Set: RNA binding (GO:0003723)
Species: Caenorhabditis elegans
Database: WormEnrichr library GO Molecular Function 2018
Set type: genes annotated to a Gene Ontology molecular function

Genes (216):
byn-1, smg-7, Y47D3A.21, ZK973.1, rde-8, drh-3, eol-1, C48B6.2, mex-1, snr-1, Y53F4B.39, rpl-30, rsp-3, cpb-1, lin-41, luc-7L3, rps-26, cpsf-1, sut-6, tag-72, rsp-4, emb-4, ppw-1, pmlr-1, cri-3,
F37A4.2, edc-3, rnp-9, mrpl-16, ZK632.2, patr-1, exc-7, rde-1, mex-3, hrpa-2, ythc-2, exos-3, nol-6, thum-1, eif-1, fipp-1, sym-2, asd-1, rnp-7, let-716, rsp-2, Y119D3B.12, emg-1, suf-1, lsm-5,
sap-49, spt-4, parn-1, K12H4.3, sid-1, etr-1, asd-2, let-858, gld-3, dcap-1, ifg-1, gpch-1, rpl-7A, smg-4, rde-4, rha-1, rbd-1, lin-28, Y41C4A.9, C27F2.10, C06E1.9, rpb-7, nsun-2, nrde-3, lsm-3,
ptb-1, rpl-18, eef-1A.2, exos-8, sart-3, popl-4, pgl-1, trt-1, tdp-1, C35D10.12, hzl-1, rpl-37.1, H35B03.2, rpl-13, F37F2.2, cdl-1, teg-4, fox-1, stau-1, npp-10, F55F8.3, Y75B8A.31, rps-5, cpsf-3, mrps-7,
gld-1, rbm-22, endu-1, prg-1, parn-2, mbl-1, rnp-8, prp-9, pab-2, eef-1A.1, gut-2, sqd-1, sftb-1, lsm-4, pos-1, rpl-35, toe-1, rpb-4, mrpl-13, rpl-37.2, eif-2A, cpf-2, ncbp-1, Y48A6B.3, alkb-8,
sor-1, puf-7, prp-21, lpd-6, Y48C3A.18, cfim-1, nola-3, Y57G11A.5, rsp-5, sea-2, dcr-1, ccdc-55, egl-45, fog-1, ZK795.3, luc-7L, Y53C12B.1, ZC190.4, lsm-1, alg-1, alg-2, pcf-11, snr-7, cpsf-2, hrpa-1,
snr-5, mep-1, spn-4, R05D3.8, cdd-1, msi-1, rpl-10a, rae-1, cpb-2, thoc-5, eri-7, cwc-15, rpl-13A, C05C10.2, gldi-11, pash-1, znfx-1, rsp-8, ZK616.1, Y17G7B.18, unc-75, sup-26, dna-2, snu-13, rps-9,
Y53G8AR.9, exos-2, R06C1.4, xpo-3, rnp-4, T07F10.3, F40F8.11, gtbp-1, rsp-1, fib-1, smg-6, smg-2, rbm-28, pab-1, Y52B11A.10, thoc-2, snr-3, adr-2, drsh-1, cpb-3, sup-12, nath-10, tut-1, sop-2, rsp-6,
prp-40, rpl-12, lsm-7, pgl-3, ncbp-2, lsm-8, exos-7, mrpl-11, snu-23, dars-1, cdd-2, exos-9, cacn-1, Y54E10A.10, mrpl-1, zfr-1
